GO term: superoxide dismutase activity
Species: Schizosaccharomyces pombe
Database: Gene Ontology annotations
Description: Catalysis of the reaction: 2 superoxide + 2 H+ = O2 + H2O2.
Identifier: GO:0004784
Synonyms: superoxide:superoxide oxidoreductase activity
Parent terms: is a antioxidant activity; is a oxidoreductase activity, acting on superoxide radicals as acceptor
Aspect: molecular function
Evidence codes: IBA biological aspect of ancestor; IDA direct assay; IEA electronic annotation; IMP mutant phenotype; ISS sequence or structural similarity

Genes annotated directly (4):
- SPOM_SPBC3H7.04 (mitochondrial 37S ribosomal protein mS42): enables, IEA
- sod1 (superoxide dismutase Sod1): enables, IMP PMID:17409354; IEA; ISS; IBA
- sod2 (manganese superoxide dismutase): enables, IDA PMID:11350071; IDA PMID:21295010; IEA; ISS; 1 more
- SPOM_SPBC16A3.14 (mitochondrial ribosomal protein subunit S26): enables, IEA
